UDP-glucose 6-dehydrogenase activity
Gallus gallus, Gene Ontology annotations

Catalysis of the reaction: H2O + 2 NAD+ + UDP-alpha-D-glucose = 3 H+ + 2 NADH + UDP-alpha-D-glucuronate.

Identifier: GO:0003979
Parent terms: is a oxidoreductase activity, acting on the CH-OH group of donors, NAD or NADP as acceptor
Aspect: molecular function
Evidence codes: IEA electronic annotation; ISS sequence or structural similarity

Genes annotated directly (1):
- UGDH (UDP-glucose 6-dehydrogenase): enables, IEA; ISS
